CAMTA2 (calmodulin binding transcription activator 2)
Homo sapiens, ChEA3 tissue library, ovary

Content: genes co-expressed with the factor in samples of this tissue

Co-expressed genes (300):
LMF1, MINK1, GRK2, CSK, ATP2A3, SRCAP, TRABD, GTPBP1, MLYCD, ANAPC2, NEURL4, MEF2D, VAMP2, SHANK3, CTC-281F24.5, PRMT2IP, RNPEPL1, SGSM2, NPEPL1, FBRS, SBF1, NRROS, SART1, ZDHHC8, ARHGAP45,
CYBC1, SEPTIN1, SDF2L1, RNH1, ACAP3, JMJD7-PLA2G4B, HDAC10, DVL2, STK11, NCOR2, MAU2, ZNF580, SETD1A, RAPGEF1, IGHMBP2, TBC1D22A, PCNX3, CORO7, INTS11, DOCK6, TNK2, D2HGDH, PGAP6, GHDC, TMEM259,
DGKZ, CLPTM1, PRR12, PPP6R2, FLII, GAK, DPP9, MAN2C1, SCAMP4, PPP2R3B, TMEM127, UBE2O, HNRNPA1L3, HDHD5, STX4, ZNF444, NPRL3, NLRC5, RAI1, EP400, SCAND3, FCGR2A, ABCA2, ELL, RBM14-RBM4,
SETD1B, AKNA, MXD4, OGFR, RNF44, LMF2, REXO1, FZR1, ZNF75A, MNT, VPS51, RAB24, KMT2D, DGKA, PLEKHM2, ARHGEF10L, HDAC5, SGSH, DAPK3, GAA, ZZEF1, ADGRA2, FPGS, LEMD2, MED16,
PTDSS2, CORO1A, PRKD2, BAZ2A, ZNF710, UBAP2L, PEX16, ULK1, LZTR1, AP2A1, BET1L, TYMP, STAB1, MAPK9, TMC8, RXRA, MYO1G, PIGL, TAF1C, GRK6, NFIC, ABCB8, PNPLA6, SIPA1, VEGFB,
DGKD, DENND4B, NOP56, MOB3A, CAMKK2, PPP1R9B, GFI1, FBXL14, NOP9, SASH3, BRF1, SAFB2, TBC1D17, FCSK, LRP5, ARFGAP1, GMIP, SELENOO, C19orf48P, KDM4B, TECPR1, FMNL1, PLOD3, KLC2, ANKRD13D,
RAD9A, BCL9L, MICAL1, POM121, MTG2, AC016739.2, MYO9B, KMT2B, SLC38A10, ATP13A1, GALNS, PHRF1, CSNK1D, CTBP1, RHOG, KLHL21, RIPOR1, BRD1, GGA1, CCDC88C, PTPRCAP, ENGASE, TTC7A, GLI4, RAC2,
CCM2, RALGDS, ARHGAP4, AP3D1, HES7, MLLT6, CACNA1H, GIT1, RASSF1, TMEM129, FAM20C, PRICKLE3, LIMD2, SNRNP70, TLE5, VAC14, SPHK2, NOTCH1, CHFR, POU2F2, VMAC, SNX8, FURIN, FKBP8, TYK2,
MAP2K7, ADGRE5, EML3, BRD9, TESK1, CLCN7, ESRRA, SORBS3, GIGYF1, MLXIP, TRAPPC9, MGAT4B, HIVEP3, UNKL, PPIL2, AGAP2, MIB2, HAGH, ITGAL, ADCY7, MICALL2, WFS1, TRPM2, ARHGAP17, DHX34,
CLUH, RABEP2, PSKH1, STK25, TMEM94, DMPK, FAM193B, ANKRD11, SLC9A1, RBM33, MCOLN1, CTC1, PTPN6, ENG, TBC1D10C, RARA, SGSM3, RAB11B, IRF5, DBP, CORO1B, SYVN1, KIAA0513, PLA2G6, ABTB1,
PLXNB2, LDLRAP1, ZBTB45, PARP10, CTDP1, PIK3CD, TTLL3, CAPN10, PTK2B, NLRC3, AC027682.1, SLC16A13, TRAPPC14, TEDC1, RP1-283E3.4, IGHA1, TCF25, DGKQ, STAT5A, DNAJC5, CARD11, TAB1, MAST3, DMWD, PLXND1,
DGCR8, ACKR1, ZMIZ2, ZNF512B, MECP2, KLHL25, CROCCP2, RMND5B, SH2D3C, CLK3, CD27, RHBDF1, DVL1, ZAP70, TBCD, BTBD2, DTX2, PGS1, DERL3, MRNIP, KIF21B, AMDHD2, PFAS, LONP1, MTG1
